GO term: dUMP biosynthetic process
Species: Sus scrofa
Database: Gene Ontology annotations
Description: The chemical reactions and pathways resulting in the formation of dUMP, deoxyuridine monophosphate (2'-deoxyuridine 5'-phosphate).
Identifier: GO:0006226
Synonyms: dUMP anabolism; dUMP biosynthesis; dUMP formation; dUMP synthesis
Parent terms: is a pyrimidine deoxyribonucleoside monophosphate biosynthetic process; is a pyrimidine deoxyribonucleotide biosynthetic process; is a dUMP metabolic process
Aspect: biological process
Evidence codes: IBA biological aspect of ancestor; IEA electronic annotation

Genes annotated directly (2):
- DUT (deoxyuridine triphosphatase): involved in, IEA; IBA
- DCTD (dCMP deaminase): involved in, IBA
